Organism: Mus musculus
Source: MSigDB 2026.2.Mm, Mammalian Phenotype Ontology

Members (398):
Gngt1, Crmp1, Prcd, Slc19a2, Clcn2, Atxn3, Spg11, Fzd4, Pou4f2, Celsr1, Atcay, Fscn2, Chp1, Mitf, Esr2, Usp53, Loxhd1, Ngfr, Mpv17, Atm, Slc12a6, Nos2, Cerkl, Ubap1, Wfs1,
Aipl1, Naglu, Parl, Clp1, Mrpl3, Ap1g1, Ercc1, Ctsd, Gdap1, Cldn9, Myo15a, Slc33a1, Tubb4a, Crx, Npc2, S1pr2, Trpv4, Hpca, Ildr1, Lhfpl5, Mef2d, Ankfy1, Cdc14a, Scarb2, Myo6,
Setx, Pou4f3, Epg5, Edaradd, Fuca1, Sod2, Smpd1, Lztfl1, Gata3, Atoh1, Mcoln3, Prnp, Kit, Gpx1, Marveld2, Prom1, Atp2b2, Rab28, Nphp4, Grid1, Rho, Tulp1, Ednrb, Iqcb1, Glb1,
Gnptab, Epm2a, Trim2, Retreg1, Rp1, Crb1, Lrat, Fam161a, Tardbp, Usp14, Alms1, Ush1c, Zfp106, Ar, Atxn7, Espn, Pou3f4, Hexb, Cmah, Grxcr1, Rp1l1, Tmie, Spata7, Slc12a7, Sox2,
Ireb2, Gmppa, Atp6ap1, Tpp1, Mir96, Uchl1, Sbf2, Cacna1d, Kl, Bcl2, Ube4b, Pcare, Cngb1, Pgam5, Cib2, Gt(ROSA)26Sor, Prss56, Mettl23, Hgsnat, Abca4, C1qtnf5, Pax8, Nrl, Cct2, Clcn3,
Gpr75, Gja10, Stxbp1, Tmprss3, Syne4, Aifm1, Klc2, Fam151b, Zfp212, Ccl2, Ctf1, Mavs, Msi1, Ptprq, Ptpn6, Gabrb2, Chm, Cnga1, Pex1, Whrn, Tmem63b, Gabrb3, Pou1f1, Coq8a, Clic5,
Kcnq1, Slc6a6, Pcdh15, Gjb6, Cacna2d2, Wwox, Clec16a, Polg, Arl2bp, Bbs10, Rest, Nphp1, Vegfb, Fshr, Mpz, Stard9, Afg3l2, Hsd17b4, Nmnat1, Atp8a2, Gpr37, Pcdha9, Scn8a, Cpe, Dram2,
Plscr5, Rpe65, Adgrv1, Stub1, Ubb, Impg2, Sorl1, Hgf, Lynx1, Ltn1, Myo3a, Tmtc4, Reep6, Gfi1, Aga, Aff1, Cldn14, Pla2g6, Tomt, Pfdn5, Sun1, Ndp, Lrp5, Pycr2, Map1a,
Cd46, Ocm, Arsg, Sh3pxd2b, Slc18a2, Cntf, Rpgr, Cacna1g, Psen1, Gnat2, Slc26a4, Cldn11, Grk1, Pdgfrb, Apoe, Ank1, Pex13, Fasl, Acer3, Bsg, Vps54, Dnajc5, Psap, Cers1, Aars1,
Cln8, Cngb3, Sox10, Ppip5k2, Bmi1, Prps1, Ank3, Sdccag8, Arcn1, Mfrp, Abcd2, Vcp, Vegfa, Opa1, Kcnq4, Apaf1, Casp3, Cdh23, Lpcat1, Pjvk, Vim, Gjc2, Anxa11, Tbce, Grn,
Smpx, Kcnma1, Zfyve26, Prph2, Arsa, Tmem135, Cep250, Mfsd8, Kcnj10, Mtcl1, Pde6b, Gphn, Sacs, Fbxo2, Elp2, Npc1, Npas4, Matr3, Tmem138, Prkn, Lgr4, Pitpna, Slc7a8, Cp, Cnga3,
Hgs, Tprn, Ndufs4, Rd3, Dctn1, Ppt1, Ntrk3, Slc24a1, Srrm4, Kcne1, Slc26a5, Pitrm1, Ttll3, Slc4a7, Prickle3, Slc1a3, Mertk, Cacna1f, Dst, Fig4, Ush2a, Abcb1a, Tub, Man2c1, Htt,
Rdx, Slc9a6, Cyp4v3, Kcnd3, Tmc1, Cntnap4, Herc1, Crocc, Tubgcp4, Rbp3, Grid2, Pde6c, Qki, Herc2, Ercc8, Msrb3, Elovl4, Irs2, Fus, Idua, Hfe, Acbd5, Slc9a1, Atp8b1, Gria2,
Rreb1, Dync1h1, Optn, Rom1, Eef1a2, Inpp5a, Mpzl2, Cx3cr1, Ush1g, Sod1, Gabra5, Cav1, Agtpbp1, Yap1, Pde6a, Myo7a, Erbb3, Col25a1, Gucy2e, Atp1b2, Sil1, Inpp4a, Vldlr, Ppargc1a, Rora,
Nhlrc1, Cep290, Mdga2, Ctnna1, Ighmbp2, Csf1r, Htra2, Asrgl1, Barhl1, Elmod3, Cacna1a, Stambp, Marveld1, Map3k1, Guca1a, Folh1, Synj2, Alg10, Asic3, Il33, Srrm3, Lrp8, Reln, Ccr2, Hsp90aa1,
Kif1a, Ndufa1, Clcn7, Atp7b, Thrb, Cobl, Cdkn2d, Rorb, Ccdc66, Mtnr1a, Taco1, Rpgrip1, Stra6, Flt1, Park7, Scyl1, Nemf, Sptbn2, Rtbdn, Ahi1, Gigyf2, Mapt, Ercc6

Gene set: MP_NEURON_DEGENERATION
a retrogressive impairment of function or destruction of the functional cells of the nervous system that receive, conduct, and transmit impulses
Exact source: MP:0003224
